# idiopathic scoliosis

Organism: Saccharomyces cerevisiae S288C
Source: Alliance of Genome Resources disease annotations
Evidence codes: IEA electronic annotation

A scoliosis with no known cause.

Associated genes (1):
- HSL7 (protein arginine N-methyltransferase): implicated via orthology, IEA based on Prmt5 (Mmu)

Identifier: DOID:0060250
Parent terms: is a scoliosis
